Disease: Rubinstein-Taybi syndrome due to EP300 haploinsufficiency
Species: Homo sapiens
Database: GenCC gene-disease validity submissions
Identifier: MONDO:0013364

Genes (1):
- EP300 (EP300 lysine acetyltransferase): strong (autosomal dominant, Ambry Genetics); definitive (autosomal dominant, ClinGen) PMID:9590171 PMID:15706485; strong (autosomal dominant, Labcorp Genetics (formerly Invitae)) PMID:15706485 PMID:24476420; definitive (autosomal dominant, G2P) PMID:15706485 PMID:17220215; 2 more
